SG_3 iModulon
Synechococcus elongatus PCC 7942, iModulonDB, dataset elprecise300

Category: single_gene
Method: independent component analysis of an RNA expression compendium
Expression variance explained: 0.16%

Member genes:
- Synpcc7942_0718
- Synpcc7942_0722
- Synpcc7942_1205
- Synpcc7942_1560
- Synpcc7942_2182
- Synpcc7942_2391
